# ribosome biogenesis

Organism: Caenorhabditis elegans
Source: Gene Ontology annotations
Aspect: biological process
Evidence codes: IBA biological aspect of ancestor; IEA electronic annotation

A cellular process that results in the biosynthesis of constituent macromolecules, assembly, and arrangement of constituent parts of ribosome subunits; includes transport to the sites of protein synthesis.

Genes annotated directly (3):
- F25H8.2 (H/ACA ribonucleoprotein complex non-core subunit NAF1): involved in, IEA; IBA
- grwd-1 (Glutamate-rich WD repeat-containing protein 1): involved in, IBA
- mac-1 (Protein mac-1): involved in, IBA

Genes annotated directly: involved in, IEA (20):
Y48A6B.3, garr-1, rplp-0, ZK1127.5, wdr-12, snu-13, T20B12.3, lpd-7, F49D11.10, Y61A9LA.10, rpl-7A, sbds-1, M01E5.2, krr-1, rrsr-1, tag-151, C48B6.2, nola-3, C26E6.12, bop-1

Further genes annotated to more specific terms (169):
rps-16 Y41C4A.9 C25G4.3 rrp-1 Y6B3B.9 Y53C12B.1 T23D8.3 Y32H12A.8 K12H4.3 T26G10.1 znf-622 F30A10.9 byn-1 W09G3.7 Y23H5B.5 F54C9.9 F57B10.8 H20J04.4 exos-8 ddx-15 crn-3 T22H9.1 F45G2.9 gldi-11 F53E10.6
srfb-1 C50F4.12 dcr-1 C34E10.10 popl-4 exos-7 rps-6 F52C12.2 pro-1 riok-2 utp-14 exos-2 nsun-2 rps-12 Y51H7C.7 popl-1 lpd-2 eri-1 rpl-14 tfbm-1 pno-1 pinn-4 F44G4.1 F55F8.3 rpsa-1
T25G3.3 C04H5.1 nol-14 F13H8.2 K10C3.5 nol-6 dkc-1 zhit-3 npp-6 rps-13 pwp-1 nobh-1 aatf-1 rbd-1 nsun-1 popl-5 nol-53 nol-10 E02H1.6 rpl-7 eral-1 rps-28 riok-1 E02H1.1 C18A3.3
tsr-2 rps-9 F58B3.4 xpo-1 mtg-1 mtr-4 nog-1 Y54E10A.10 rha-2 rbm-34 W09C5.1 rps-7 rps-19 C16A3.6 C16C10.8 pro-3 sup-46 ZC434.4 T06E6.1 K07E8.7 utp-11 ZK792.5 ddx-52 snu-66 T02H6.1
Y45F3A.9 rpl-5 drsh-1 T10B5.3 Y75B8A.7 rps-8 M02B7.2 rpl-37.1 mals-1 cdc-48.3 eif-6 C05C8.5 B0280.9 emg-1 F29A7.6 nol-16 ddx-10 glh-4 F32D8.4 metl-5 rps-5 toe-1 dcaf-13 ZK512.2 B0511.6
let-716 nath-10 pro-2 exos-3 rpl-37.2 Y56A3A.33 mrpr-1 noa-1 rpl-35 lpd-6 rps-27 nsun-5 exos-1 K05C4.5 utp-20 Y45F10D.7 nol-9 Y17G7B.12 wdr-46 lsm-6 ZK795.3 F55F10.1 rps-14 crn-4 F10E7.5
Y44F5A.1 rpl-35A pqe-1 H06I04.3 rsl-24D1 exos-9 rps-21 ran-1 Y52B11A.10 F33A8.4 C27F2.4 Y54E5B.2 R02D3.8 C43E11.9 C53H9.2 Y94H6A.5 riok-3 fib-1 T01B7.5

Identifier: GO:0042254
Synonyms: ribosome biogenesis and assembly
Parent terms: is a ribonucleoprotein complex biogenesis
Child terms with annotated genes: ribosomal subunit export from nucleus (10); rRNA processing (147); ribosome assembly (25); ribosomal large subunit biogenesis (49); ribosomal small subunit biogenesis (70)
